NONMMUG004233
Mus musculus, miEAA, NPInter mature

microRNAs (10):
mmu-miR-30a-5p, mmu-miR-30b-5p, mmu-miR-30c-5p, mmu-miR-30d-5p, mmu-miR-30e-5p, mmu-miR-384-3p, mmu-miR-409-3p, mmu-miR-412-5p, mmu-miR-486a-5p, mmu-miR-99b-5p
